NSAID-Enteropathy
Homo sapiens, Rat Genome Database disease ontology annotations

Injury of the small intestine caused by non-steroidal anti-inflammatory drugs involving lesions that may contribute to ulceration.

Identifier: DOID:9006937
Synonyms: nonsteroidal anti-inflammatory drug-induced enteropathy; NSAID-induced enteropathy
Parent terms: is a Drug-Induced Enteropathy
Evidence codes: ISO sequence orthology

Genes annotated directly (3):
- CASP9 (caspase 9): ISO PMID:25014874
- PTGER3 (prostaglandin E receptor 3): treatment, ISO PMID:11991626
- PTGER4 (prostaglandin E receptor 4): treatment, ISO PMID:11991626
